Organism: Xenopus laevis
Source: Gene Ontology annotations
Aspect: biological process
Evidence codes: IEA electronic annotation

Genes annotated directly (3):
- pten.L (phosphatase and tensin homolog L homeolog): acts upstream of or within, IEA
- pten.S (phosphatase and tensin homolog S homeolog): acts upstream of or within, IEA
- hdac6.L (histone deacetylase 6 L homeolog): acts upstream of or within, IEA

Further genes annotated to more specific terms (94):
- lmod3.L (leiomodin 3 L homeolog)
- fbxo43.L (F-box protein 43 L homeolog)
- abhd8.L (abhydrolase domain containing 8 L homeolog)
- hspa5.L (heat shock protein family A (Hsp70) member 5 L homeolog)
- sptbn4.L (spectrin, beta, non-erythrocytic 4 L homeolog)
- ankrd13a.L (ankyrin repeat domain 13A L homeolog)
- tbcd.L (tubulin folding cofactor D L homeolog)
- tmod3.L (tropomodulin 3 L homeolog)
- chek1.S (checkpoint kinase 1 S homeolog)
- zwilch.S (zwilch kinetochore protein S homeolog)
- hormad1.S (HORMA domain containing 1 S homeolog)
- spdl1.L (spindle apparatus coiled-coil protein 1 L homeolog)
- ccnf.L (cyclin F L homeolog)
- stmn2.L (stathmin 2 L homeolog)
- lpar1.L (lysophosphatidic acid receptor 1 L homeolog)
- cbfa2t2.L (CBFA2/RUNX1 translocation partner 2 L homeolog)
- mad1l1.L (mitotic arrest deficient 1 like 1 L homeolog)
- tmod2.L (tropomodulin 2 L homeolog)
- gsn.S (gelsolin S homeolog)
- kank4.L (KN motif and ankyrin repeat domains 4 L homeolog)
- itgb1bp1.S (integrin subunit beta 1 binding protein 1 S homeolog)
- kank2.L (KN motif and ankyrin repeat domains 2 L homeolog)
- sptb.L (spectrin beta, erythrocytic L homeolog)
- slc35f6.S (solute carrier family 35 member F6 S homeolog)
- spef1.S (sperm flagellar 1 S homeolog)
- ankrd13b.L (ankyrin repeat domain 13B L homeolog)
- bub1b.L (BUB1B, mitotic checkpoint serine/threonine kinase L homeolog)
- arpin.L (actin related protein 2/3 complex inhibitor L homeolog)
- patl2.L (protein associated with topoisomerase II homolog 2 L homeolog)
- saxo6.L (stabilizer of axonemal microtubules 6 L homeolog)
- efna1.S (ephrin A1 S homeolog)
- atm.L (ATM serine/threonine kinase L homeolog)
- znf207.S (zinc finger protein 207 S homeolog)
- twf2.S (twinfilin actin binding protein 2 S homeolog)
- hip1r.L (huntingtin interacting protein 1 related L homeolog)
- capza1.L (capping actin protein of muscle Z-line subunit alpha 1 L homeolog)
- sptbn2.L (spectrin, beta, non-erythrocytic 2 L homeolog)
- stmn2.S (stathmin 2 S homeolog)
- clasp1.L (cytoplasmic linker associated protein 1 L homeolog)
- cptp.L (ceramide-1-phosphate transfer protein L homeolog)
- ssh2.L (slingshot protein phosphatase 2 L homeolog)
- usp10.S (ubiquitin specific peptidase 10 S homeolog)
- lpar1.S (lysophosphatidic acid receptor 1 S homeolog)
- capza2.L (capping actin protein of muscle Z-line subunit alpha 2 L homeolog)
- lmod1.S (leiomodin 1 S homeolog)
- hip1.S (huntingtin interacting protein 1 S homeolog)
- aida.S (axin interactor, dorsalization associated S homeolog)
- kank3.S (KN motif and ankyrin repeat domains 3 S homeolog)
- kank4.S (KN motif and ankyrin repeat domains 4 S homeolog)
- capzb.S (capping actin protein of muscle Z-line subunit beta S homeolog)
- lmod2.L (leiomodin 2 L homeolog)
- kntc1.L (kinetochore associated 1 L homeolog)
- capza2.S (capping actin protein of muscle Z-line subunit alpha 2 S homeolog)
- slc35f6.L (solute carrier family 35 member F6 L homeolog)
- lmod2.S (leiomodin 2 S homeolog)
- capzb.L (capping actin protein of muscle Z-line subunit beta L homeolog)
- clasp1.S (cytoplasmic linker associated protein 1 S homeolog)
- zw10.L (zw10 kinetochore protein L homeolog)
- lmod3.S (leiomodin 3 S homeolog)
- ssh3.L (slingshot protein phosphatase 3 L homeolog)
- aida.L (axin interactor, dorsalization associated L homeolog)
- fbxo5.S (F-box protein 5 S homeolog)
- ankrd13b.S (ankyrin repeat domain 13B S homeolog)
- fbxo43.S (F-box protein 43 S homeolog)
- ctps1.S (CTP synthase 1 S homeolog)
- odf2l.L (outer dense fiber of sperm tails 2-like L homeolog)
- patl1.L (protein associated with topoisomerase II homolog 1 L homeolog)
- sptbn1.L (spectrin, beta, non-erythrocytic 1 L homeolog)
- twf2.L (twinfilin actin binding protein 2 L homeolog)
- kank2.S (KN motif and ankyrin repeat domains 2 S homeolog)
- ssh1.L (slingshot protein phosphatase 1 L homeolog)
- apc.L (adenomatous polyposis coli L homeolog)
- kank3.L (KN motif and ankyrin repeat domains 3 L homeolog)
- tmod3.S (tropomodulin 3 S homeolog)
- spdl1.S (spindle apparatus coiled-coil protein 1 S homeolog)
- kank1.S (KN motif and ankyrin repeat domains 1 S homeolog)
- ercc4.L (excision repair cross-complementation group 4 L homeolog)
- tpr.S (translocated promoter region, nuclear basket protein S homeolog)
- usp10.L (ubiquitin specific peptidase 10 L homeolog)
- kank1.L (KN motif and ankyrin repeat domains 1 L homeolog)
- twf1.S (twinfilin actin binding protein 1 S homeolog)
- fgf13.L (fibroblast growth factor 13 L homeolog)
- gsn.L (gelsolin L homeolog)
- tmod4.S (tropomodulin 4 S homeolog)
- tmod4.L (tropomodulin 4 L homeolog)
- csnk1a1.L (casein kinase 1 alpha 1 L homeolog)
- ctps1.L (CTP synthase 1 L homeolog)
- akt1.S (AKT serine/threonine kinase 1 S homeolog)
- tmod1.L (tropomodulin 1 L homeolog)
- ankrd13a.S (ankyrin repeat domain 13A S homeolog)
- bub1.L (BUB1 mitotic checkpoint serine/threonine kinase L homeolog)
- twf1.L (twinfilin actin binding protein 1 L homeolog)
- fbxo5.L (F-box protein 5 L homeolog)
- hip1r.S (huntingtin interacting protein 1 related S homeolog)

GO term: negative regulation of cellular component organization
Any process that stops, prevents, or reduces the frequency, rate or extent of a process involved in the formation, arrangement of constituent parts, or disassembly of cell structures, including the plasma membrane and any external encapsulating structures such as the cell wall and cell envelope.
Identifier: GO:0051129
Synonyms: down regulation of cell organization; down-regulation of cell organization; downregulation of cell organization
Parent terms: is a negative regulation of cellular process; is a regulation of cellular component organization
Regulates: negatively regulates cellular component organization
Child terms with annotated genes: negative regulation of organelle organization (79); negative regulation of protein-containing complex assembly (49); negative regulation of cell projection organization (6); negative regulation of protein-containing complex disassembly (27); negative regulation of endocytosis (4); negative regulation of cell-substrate junction organization (2); negative regulation of cell junction assembly (2); negative regulation of supramolecular fiber organization (49)
